GO term: adrenergic receptor activity
Species: Gallus gallus
Database: Gene Ontology annotations
Description: Combining with epinephrine or norepinephrine and transmitting the signal across the membrane by activating the alpha-subunit of an associated heterotrimeric G-protein complex.
Identifier: GO:0004935
Synonyms: adrenoceptor activity
Parent terms: is a G protein-coupled amine receptor activity
Child terms with annotated genes: alpha-adrenergic receptor activity (6); beta-adrenergic receptor activity (3)
Aspect: molecular function
Evidence codes: IEA electronic annotation

Genes annotated directly: enables, IEA (10):
- A0A8V0YDX3
- A0A8V0Z6Z5
- ADRA1B (adrenoceptor alpha 1B)
- ADRA1D (adrenoceptor alpha 1D)
- ADRA2A (adrenoceptor alpha 2A)
- ADRA2B (adrenoceptor alpha 2B)
- ADRA2C (adrenoceptor alpha 2C)
- ADRB1 (adrenoceptor beta 1)
- ADRB3 (adrenoceptor beta 3)
- DRD4 (dopamine receptor D4)
